microRNA set: TORC2 signaling (GO:0038203)
Species: Mus musculus
Database: miEAA, GO Annotations indirect mature

microRNAs (55):
mmu-miR-467f mmu-miR-149-5p mmu-miR-15b-5p mmu-miR-466m-3p mmu-miR-466i-3p mmu-miR-466b-3p mmu-miR-466f-3p mmu-miR-132-3p mmu-miR-497a-5p mmu-miR-1b-5p mmu-miR-155-5p mmu-miR-29c-3p mmu-miR-29a-3p mmu-miR-710 mmu-miR-666-3p mmu-miR-340-5p mmu-miR-717 mmu-miR-503-5p mmu-miR-194-5p mmu-miR-3097-3p mmu-miR-7b-5p mmu-miR-3064-5p mmu-miR-3085-3p mmu-miR-34b-5p mmu-miR-466e-3p
mmu-miR-322-5p mmu-miR-9-5p mmu-miR-362-3p mmu-miR-15a-5p mmu-miR-29b-3p mmu-miR-467g mmu-miR-466p-3p mmu-miR-377-3p mmu-miR-466d-3p mmu-miR-16-5p mmu-miR-466g mmu-miR-466c-3p mmu-miR-7a-5p mmu-miR-99b-5p mmu-miR-212-5p mmu-miR-297b-3p mmu-miR-24-3p mmu-miR-342-3p mmu-miR-370-3p mmu-miR-362-5p mmu-miR-212-3p mmu-miR-466a-3p mmu-miR-1907 mmu-miR-324-3p mmu-miR-195a-5p
mmu-miR-207 mmu-miR-188-5p mmu-miR-1906 mmu-miR-329-3p mmu-miR-466o-3p
